Organism: Homo sapiens
Source: miEAA, miRTarBase mature

microRNAs (6):
- hsa-miR-17-5p
- hsa-miR-192-5p
- hsa-miR-744-5p
- hsa-miR-769-5p
- hsa-miR-215-5p
- hsa-miR-125b-5p

microRNA set: PPP1CA
